C11orf74
Homo sapiens, miEAA, miRTarBase mature

microRNAs (58):
hsa-miR-1193 hsa-miR-1206 hsa-miR-1261 hsa-miR-1277-5p hsa-miR-1323 hsa-miR-140-3p hsa-miR-142-3p hsa-miR-148a-5p hsa-miR-185-5p hsa-miR-186-5p hsa-miR-190a-3p hsa-miR-200a-5p hsa-miR-200b-5p hsa-miR-204-5p hsa-miR-205-5p hsa-miR-211-5p hsa-miR-2116-5p hsa-miR-297 hsa-miR-3129-3p hsa-miR-3133 hsa-miR-3134 hsa-miR-329-3p hsa-miR-362-3p hsa-miR-371b-5p hsa-miR-373-5p
hsa-miR-3924 hsa-miR-3941 hsa-miR-4280 hsa-miR-4306 hsa-miR-432-3p hsa-miR-4524a-3p hsa-miR-4534 hsa-miR-4644 hsa-miR-4670-3p hsa-miR-4755-5p hsa-miR-485-3p hsa-miR-5006-3p hsa-miR-5007-3p hsa-miR-5011-5p hsa-miR-5088-3p hsa-miR-5196-3p hsa-miR-539-3p hsa-miR-548o-3p hsa-miR-5583-5p hsa-miR-5584-3p hsa-miR-567 hsa-miR-603 hsa-miR-6072 hsa-miR-6073 hsa-miR-616-5p
hsa-miR-623 hsa-miR-670-3p hsa-miR-6853-3p hsa-miR-6891-3p hsa-miR-7852-3p hsa-miR-8082 hsa-miR-8485 hsa-miR-888-5p
